Relations of Homo sapiens ESYT1 in curated interaction databases, through Pathway Commons

ESYT1 interacts with ADCK2 (IntAct/BioGRID) [PMID 32707033]; AGR2 (BioGRID) [PMID 30575818]; ALK (IntAct/BioGRID) [PMID 35384245]; ANKRD22 (BioGRID) [PMID 33961781]; ANLN (BioGRID) [PMID 31586073]; ANTXR1 (BioGRID) [PMID 34285210]; ARF6 (BioGRID) [PMID 34079125]; ARHGAP15 (BioGRID) [PMID 35271311]; ARL1 (BioGRID) [PMID 35844135]; ARL14 (BioGRID) [PMID 35844135]; ARL6IP1 (BioGRID) [PMID 35271311]; ARL6IP5 (IntAct/BioGRID) [PMID 22119785]; ARMCX3 (BioGRID) [PMID 31536960]; ASB14 (BioGRID) [PMID 33961781]; ATL1 (BioGRID) [PMID 35271311]; ATL2 (BioGRID) [PMID 35271311]; ATL3 (IntAct/BioGRID) [PMID 26496610, 35271311]; ATP2A1 (BioGRID) [PMID 34079125]; AXL (BioGRID) [PMID 35022314]; B3GAT1 (BioGRID) [PMID 34079125]; BCAP31 (BioGRID) [PMID 34079125, 35271311]; BIRC3 (BioGRID) [PMID 30948266]; BMI1 (IntAct/BioGRID) [PMID 34316702]; BTN2A1 (BioGRID) [PMID 26186194]; C11orf52 (BioGRID) [PMID 34079125].
ESYT1 interacts with C9orf78 (BioGRID) [PMID 35241646]; CANX (IntAct/BioGRID) [PMID 29568061]; CAV1 (BioGRID) [PMID 34079125]; CCDC47 (BioGRID) [PMID 35271311]; CCDC6 (BioGRID) [PMID 35384245]; CCNF (BioGRID) [PMID 36114006]; CD177 (IntAct) [PMID 21193407]; CD247 (IntAct) [PMID 24502978]; CDC34 (BioGRID) [PMID 29564676]; CDC42 (BioGRID) [PMID 31871319]; CDH1 (BioGRID) [PMID 25468996]; CDK2 (BioGRID) [PMID 21319273]; CDKN1A (IntAct/BioGRID) [PMID 30833792]; CFTR (IntAct/BioGRID) [PMID 17110338, 26618866, 36012204]; CHMP4B (BioGRID) [PMID 31586073]; CKAP4 (BioGRID) [PMID 34079125]; CLEC4D (BioGRID) [PMID 34709727]; CLEC4E (BioGRID) [PMID 34709727]; CNGA3 (BioGRID) [PMID 33961781]; COMT (IntAct/BioGRID) [PMID 27173435]; COPA (BioGRID) [PMID 35271311]; COPB2 (BioGRID) [PMID 35271311]; COPE (BioGRID) [PMID 35271311]; COPG1 (BioGRID) [PMID 35271311]; COQ8A (IntAct/BioGRID) [PMID 32707033].
ESYT1 interacts with CUL3 (BioGRID) [PMID 35563538]; CUL9 (BioGRID) [PMID 31343991]; CXADR (BioGRID) [PMID 34079125]; CYP19A1 (BioGRID) [PMID 33961781]; CYP26B1 (BioGRID) [PMID 33961781]; CYP2C18 (BioGRID) [PMID 33961781]; CYP2C9 (BioGRID) [PMID 34079125]; DCAKD (IntAct/BioGRID) [PMID 27173435]; DDOST (BioGRID) [PMID 35271311]; DERL1 (IntAct/BioGRID) [PMID 22119785, 34079125]; DERL2 (IntAct/BioGRID) [PMID 22119785]; DHFR2 (BioGRID) [PMID 34079125]; DHRS7 (BioGRID) [PMID 35271311]; DNAH12 (BioGRID) [PMID 33961781]; DNAJC1 (BioGRID) [PMID 33957083]; DNAJC16 (BioGRID) [PMID 33957083]; DNAJC25 (BioGRID) [PMID 33957083]; DPP4 (BioGRID) [PMID 34709727]; DUSP23 (BioGRID) [PMID 28675297]; DYNC1LI1 (BioGRID) [PMID 28718761]; EDEM1 (IntAct/BioGRID) [PMID 22119785]; EGFR (IntAct/BioGRID) [PMID 35384245]; ELOVL5 (BioGRID) [PMID 34079125]; EMC2 (BioGRID) [PMID 27342126]; EMD (BioGRID) [PMID 34079125].
ESYT1 interacts with EPHA5 (IntAct/BioGRID) [PMID 35384245]; EPHA8 (IntAct/BioGRID) [PMID 35384245]; EPHX1 (BioGRID) [PMID 35271311]; ERGIC1 (BioGRID) [PMID 34079125]; ERGIC2 (BioGRID) [PMID 34079125]; ESR1 (IntAct/BioGRID) [PMID 31527615]; ESYT2 (IntAct/DIP/BioGRID) [PMID 22119785, 23791178, 27065097, 35271311]; ESYT3 (IntAct/DIP) [PMID 23791178, 27065097]; EVC2 (IntAct/BioGRID) [PMID 26638075]; EZH2 (BioGRID) [PMID 36517590]; FAF2 (IntAct/BioGRID) [PMID 22119785]; FAM20C (BioGRID) [PMID 32149426]; FAM241A (BioGRID) [PMID 33961781]; FAS (BioGRID) [PMID 34917906]; FGFR1 (IntAct/BioGRID) [PMID 35384245]; FIS1 (BioGRID) [PMID 32877691]; FKBP8 (BioGRID) [PMID 32877691]; FN1 (IntAct/BioGRID) [PMID 19738201]; FOXL1 (BioGRID) [PMID 25609649]; G3BP1 (IntAct) [PMID 34901782]; GBA1 (IntAct/BioGRID) [PMID 27173435]; GJA1 (BioGRID) [PMID 34079125]; GJD3 (BioGRID) [PMID 34079125]; GOLT1B (BioGRID) [PMID 35271311]; GPM6B (BioGRID) [PMID 33961781].
ESYT1 interacts with HADHB (BioGRID) [PMID 31536960]; HCCS (IntAct/BioGRID) [PMID 27173435]; HK1 (BioGRID) [PMID 31536960]; HNF4A (BIND) [PMID 14988562]; HRAS (IntAct) [PMID 30194290]; HSD17B11 (BioGRID) [PMID 34079125]; HSD3B7 (BioGRID) [PMID 34079125]; HSPA1A (BioGRID) [PMID 32687490]; HSPA1B (BioGRID) [PMID 32687490]; HSPA7 (BioGRID) [PMID 32687490]; HSPA8 (BioGRID) [PMID 32687490]; IGF1R (IntAct/BioGRID) [PMID 35384245]; IKBKG (IntAct) [PMID 14743216]; INSR (IntAct/BioGRID) [PMID 35384245]; ITGA4 (BioGRID) [PMID 22623428]; KCNC4 (IntAct/BioGRID) [PMID 28514442, 33961781]; KCNK3 (IntAct) [PMID 36012204]; KCNMB3 (BioGRID) [PMID 33961781]; KIF23 (BioGRID) [PMID 31586073]; KRAS (IntAct/BioGRID) [PMID 30194290, 34079125]; LAMP1 (IntAct/BioGRID) [PMID 29568061, 34079125]; LAMP2 (BioGRID) [PMID 34079125]; LAMP3 (BioGRID) [PMID 34079125]; LGALS9 (BioGRID) [PMID 31995728]; LMAN1 (BioGRID) [PMID 34079125].
ESYT1 interacts with LMBR1L (BioGRID) [PMID 31073040]; LNPK (BioGRID) [PMID 34079125]; LRRC59 (BioGRID) [PMID 34079125]; LRRK2 (IntAct) [PMID 31046837]; LYN (BioGRID) [PMID 34079125]; MAB21L2 (IntAct/BioGRID) [PMID 30833792]; MARCKS (BioGRID) [PMID 34079125]; MDM2 (BioGRID) [PMID 24147044]; MDP1 (BioGRID) [PMID 28675297]; MOB3C (BioGRID) [PMID 37536630]; MYC (BioGRID) [PMID 29467282, 36424410]; MYH10 (BioGRID) [PMID 22939629]; NAA40 (BioGRID) [PMID 33916271]; NCDN (BioGRID) [PMID 28561026]; NPC1 (BioGRID) [PMID 33144569]; NR2C2 (BioGRID) [PMID 30463901]; NRAS (IntAct/BioGRID) [PMID 30194290]; NSDHL (BioGRID) [PMID 35271311]; NTRK1 (BioGRID) [PMID 25921289]; NTRK3 (IntAct/BioGRID) [PMID 35384245]; NUP155 (BioGRID) [PMID 34079125]; NUP35 (BioGRID) [PMID 24927568]; OR6T1 (BioGRID) [PMID 33961781]; OSBP (BioGRID) [PMID 35271311]; OSBPL8 (BioGRID) [PMID 35271311].
ESYT1 interacts with OTULINL (BioGRID) [PMID 31056421]; P2RY6 (IntAct/BioGRID) [PMID 30833792]; PANX1 (BioGRID) [PMID 34079125]; PAQR9 (BioGRID) [PMID 31904842]; PCDHB3 (BioGRID) [PMID 33961781]; PCM1 (BioGRID) [PMID 35384245]; PGRMC1 (BioGRID) [PMID 35271311]; PHLPP1 (BioGRID) [PMID 33397691]; PIGH (BioGRID) [PMID 33961781]; PLD3 (BioGRID) [PMID 35007762]; PLD6 (BioGRID) [PMID 35007762]; PLEKHA4 (BioGRID) [PMID 31091453]; PLGRKT (IntAct) [PMID 29568061]; PMAIP1 (BioGRID) [PMID 32913203]; PRKAA2 (IntAct/BioGRID) [PMID 32707033]; PRKN (BioGRID) [PMID 35509820]; PSEN1 (IntAct/BioGRID) [PMID 25959826]; PTPN1 (BioGRID) [PMID 32877691]; PTRH2 (BioGRID) [PMID 29568061]; PXMP2 (BioGRID) [PMID 34079125]; RAB11A (BioGRID) [PMID 34079125, 37232246]; RAB25 (BioGRID) [PMID 37232246]; RAB35 (BioGRID) [PMID 34079125]; RAB3B (BioGRID) [PMID 34079125]; RAB4A (BioGRID) [PMID 34079125, 37232246].
ESYT1 interacts with RAB5A (BioGRID) [PMID 34079125]; RAB5C (BioGRID) [PMID 34079125]; RAB7A (BioGRID) [PMID 29360040, 34432599]; RAB8A (IntAct) [PMID 26824392]; RAB9A (IntAct/BioGRID) [PMID 29568061, 34079125]; RAC1 (BioGRID) [PMID 31871319]; RAC2 (BioGRID) [PMID 31871319]; RAC3 (BioGRID) [PMID 31871319]; RAF1 (BioGRID) [PMID 36244648]; RB1CC1 (BioGRID) [PMID 34226595]; RDH11 (IntAct/BioGRID) [PMID 27173435, 35271311]; REEP5 (BioGRID) [PMID 33961781, 34079125, 35271311]; RET (IntAct/BioGRID) [PMID 35384245]; RHBDD1 (BioGRID) [PMID 31177093, 36857408]; RHBDF2 (BioGRID) [PMID 31177093]; RHOA (BioGRID) [PMID 31871319]; RHOB (BioGRID) [PMID 31871319, 34079125]; RHOC (BioGRID) [PMID 31871319]; RHOD (BioGRID) [PMID 31871319]; RHOF (BioGRID) [PMID 31871319]; RHOG (BioGRID) [PMID 31871319]; RHOH (BioGRID) [PMID 31871319]; RHOJ (BioGRID) [PMID 31871319]; RHOQ (BioGRID) [PMID 31871319]; RHOT2 (BioGRID) [PMID 32877691].
ESYT1 interacts with RHOU (BioGRID) [PMID 26598620, 31871319]; RMDN3 (BioGRID) [PMID 32877691]; RND1 (BioGRID) [PMID 31871319]; RND2 (BioGRID) [PMID 31871319]; RND3 (BioGRID) [PMID 31871319]; RNF4 (BioGRID) [PMID 29180619]; RNF43 (BioGRID) [PMID 34702444]; ROR2 (IntAct/BioGRID) [PMID 35384245]; ROS1 (IntAct/BioGRID) [PMID 35384245]; RPA1 (BioGRID) [PMID 24332808]; RPA2 (BioGRID) [PMID 24332808]; RPA3 (BioGRID) [PMID 24332808]; RPN1 (BioGRID) [PMID 34079125]; RPN2 (BioGRID) [PMID 34079125]; RPS16 (BioGRID) [PMID 35271311]; RPTOR (BioGRID) [PMID 25940091]; RTN3 (BioGRID) [PMID 33961781]; RTN4 (BioGRID) [PMID 35271311]; SCD (BioGRID) [PMID 35271311]; SCGN (IntAct/BioGRID) [PMID 26186194, 28514442, 33961781]; SEC61B (BioGRID) [PMID 34079125]; SEC62 (BioGRID) [PMID 34079125]; SEC63 (BioGRID) [PMID 33957083]; SFXN3 (BioGRID) [PMID 22939629]; SIRT6 (BioGRID) [PMID 34244565].
ESYT1 interacts with SLC25A46 (BioGRID) [PMID 32877691]; SLC30A2 (BioGRID) [PMID 33961781]; SMIM22 (IntAct) [PMID 29765154]; SNCA (BioGRID) [PMID 36634849]; SSR1 (BioGRID) [PMID 34079125]; ST7 (BioGRID) [PMID 29395067]; STAU1 (BioGRID) [PMID 30948266]; STIM1 (BioGRID) [PMID 34079125]; STIP1 (BioGRID) [PMID 33239621]; STX4 (BioGRID) [PMID 34079125]; STX6 (BioGRID) [PMID 34079125]; STX7 (BioGRID) [PMID 34079125]; STYK1 (IntAct/BioGRID) [PMID 35384245]; SYNE3 (BioGRID) [PMID 34079125]; SYNJ2BP (IntAct/BioGRID) [PMID 22119785, 33961781]; SYVN1 (BioGRID) [PMID 31056421]; TAX1BP1 (BioGRID) [PMID 33545068]; TCTN2 (IntAct/BioGRID) [PMID 26638075]; TCTN3 (IntAct/BioGRID) [PMID 26638075]; TGOLN2 (IntAct/BioGRID) [PMID 29568061, 35696571]; TMEM129 (BioGRID) [PMID 32614325]; TMEM17 (IntAct/BioGRID) [PMID 26638075]; TMEM216 (IntAct/BioGRID) [PMID 26638075]; TMEM9B (BioGRID) [PMID 33961781]; TMPO (BioGRID) [PMID 34079125].
ESYT1 interacts with TMPRSS2 (BioGRID) [PMID 34709727]; TMT1A (BioGRID) [PMID 34079125]; TMX1 (IntAct/BioGRID) [PMID 27173435]; TOMM5 (BioGRID) [PMID 31536960]; TOMM6 (BioGRID) [PMID 31536960]; TOP3B (BioGRID) [PMID 35748872]; TP53 (BioGRID) [PMID 32807901]; TREML2 (BioGRID) [PMID 26186194, 33961781]; TRIM33 (BioGRID) [PMID 36261009]; TRIM67 (BioGRID) [PMID 36215168]; TSPAN11 (IntAct/BioGRID) [PMID 28514442, 33961781]; TSPAN15 (BioGRID) [PMID 33961781]; U2AF2 (BioGRID) [PMID 26641092]; UBQLN2 (BioGRID) [PMID 30442662]; UGT1A1 (BioGRID) [PMID 33961781]; UGT1A5 (BioGRID) [PMID 33961781]; UGT1A7 (BioGRID) [PMID 33961781]; UGT1A9 (IntAct/BioGRID) [PMID 28514442, 33961781]; VAPA (BioGRID) [PMID 35271311]; VAPB (BioGRID) [PMID 35271311]; VCAM1 (IntAct/BioGRID) [PMID 19738201, 22623428]; VIRMA (BioGRID) [PMID 29507755]; WDR5 (BioGRID) [PMID 33022573]; WWOX (BioGRID) [PMID 30619736]; YIF1B (IntAct/BioGRID) [PMID 22119785].
ESYT1 interacts with YIPF5 (BioGRID) [PMID 35271311]; YWHAB (BioGRID) [PMID 35271311]; YWHAE (BioGRID) [PMID 35271311]; YWHAG (BioGRID) [PMID 35271311]; YWHAH (IntAct/BioGRID) [PMID 36931259]; YWHAZ (IntAct/BioGRID) [PMID 15161933, 35271311]; ZDHHC12 (BioGRID) [PMID 33961781]; ZDHHC5 (IntAct) [PMID 31402609]; ZRANB1 (BioGRID) [PMID 35944360].
ESYT1 is in a complex with ESYT2 (CORUM) [PMID 23791178]; ESYT3 (CORUM) [PMID 23791178].